metanephric mesenchymal cell proliferation involved in metanephros development
Macaca mulatta, Gene Ontology annotations

The multiplication or reproduction of cells, resulting in the expansion of a metanephric mesenchymal cell population.

Identifier: GO:0072136
Parent terms: is a kidney mesenchymal cell proliferation; is a cell proliferation involved in metanephros development; part of metanephric mesenchyme development
Aspect: biological process
Evidence codes: IEA electronic annotation; ISS sequence or structural similarity

Genes annotated directly (3):
- STAT1 (signal transducer and activator of transcription 1): involved in, ISS
- BMP7 (bone morphogenetic protein 7): involved in, IEA
- SHH (sonic hedgehog signaling molecule): involved in, IEA
